# Feeding difficulties

Organism: Homo sapiens
Source: DisGeNET, curated associations
Class: Finding

Associated genes (18):
- PPP2CA (protein phosphatase 2 catalytic subunit alpha): score 0.40; GENOMICS_ENGLAND; 1 papers
- PIGP (phosphatidylinositol glycan anchor biosynthesis class P): score 0.40; GENOMICS_ENGLAND; 1 papers
- ZMIZ1 (zinc finger MIZ-type containing 1): score 0.40; GENOMICS_ENGLAND; 2 papers
- FCSK (fucose kinase): score 0.40; GENOMICS_ENGLAND; 1 papers
- CDK8 (cyclin dependent kinase 8): score 0.30; GENOMICS_ENGLAND; 1 papers
- ATN1 (atrophin 1): score 0.30; GENOMICS_ENGLAND; 1 papers
- GOT2 (glutamic-oxaloacetic transaminase 2): score 0.30; GENOMICS_ENGLAND; 1 papers
- MN1 (MN1 proto-oncogene, transcriptional regulator): score 0.30; GENOMICS_ENGLAND; 1 papers
- POLR2A (RNA polymerase II subunit A): score 0.30; GENOMICS_ENGLAND; 1 papers
- RARS1 (arginyl-tRNA synthetase 1): score 0.30; GENOMICS_ENGLAND; 1 papers
- SMARCD1 (SWI/SNF related BAF chromatin remodeling complex subunit D1): score 0.30; GENOMICS_ENGLAND; 1 papers
- UGP2 (UDP-glucose pyrophosphorylase 2): score 0.30; GENOMICS_ENGLAND; 1 papers
- SLC5A6 (solute carrier family 5 member 6): score 0.30; GENOMICS_ENGLAND; 1 papers
- MSL3 (MSL complex subunit 3): score 0.30; GENOMICS_ENGLAND; 1 papers
- RNF13 (ring finger protein 13): score 0.30; GENOMICS_ENGLAND; 1 papers
- ZNF292 (zinc finger protein 292): score 0.30; GENOMICS_ENGLAND; 1 papers
- TRAPPC4 (trafficking protein particle complex subunit 4): score 0.30; GENOMICS_ENGLAND; 1 papers
- KAT8 (lysine acetyltransferase 8): score 0.30; GENOMICS_ENGLAND; 1 papers

UMLS: C0232466
